GO term: negative regulation of double-strand break repair via homologous recombination
Species: Gallus gallus
Database: Gene Ontology annotations
Description: Any process that stops, prevents, or reduces the frequency, rate or extent of double-strand break repair via homologous recombination.
Identifier: GO:2000042
Synonyms: negative regulation of HDR; negative regulation of homologous recombinational repair; negative regulation of homology-directed repair; negative regulation of HRR; negative regulation of Rad51-dependent recombinational repair; negative regulation of Rhp51-dependent recombinational repair
Parent terms: is a regulation of double-strand break repair via homologous recombination; is a negative regulation of DNA recombination; is a negative regulation of double-strand break repair
Regulates: negatively regulates double-strand break repair via homologous recombination
Aspect: biological process
Evidence codes: IBA biological aspect of ancestor; IEA electronic annotation; IMP mutant phenotype; ISS sequence or structural similarity

Genes annotated directly (8):
- FBXO18 (F-box protein, helicase, 18): involved in, IEA; ISS
- PARPBP (PARP1 binding protein): involved in, IMP PMID:22153967; IEA; IBA
- KLHL15 (kelch like protein 15): involved in, IBA; IEA; ISS
- RIF1 (replication timing regulatory factor 1): involved in, IEA; ISS
- FANCB (Fanconi anemia complementation group B): involved in, IBA
- SHLD3 (shieldin complex subunit 3): involved in, IBA; IEA
- HELB (DNA helicase B): involved in, IBA; IEA
- CGAS (cyclic GMP-AMP synthase): involved in, IBA; IEA

Genes annotated directly: involved in, IEA (11):
ABL1, C1QBP, FIGNL1, FIRRM, PLK1, POLQ, RADX, SHLD2, SMCHD1, TP53BP1, UBQLN4
